Organism: Homo sapiens
Source: Gene Ontology annotations
Aspect: molecular function
Evidence codes: IDA direct assay; IEA electronic annotation

Genes annotated directly (1):
- TRMT10C (tRNA methyltransferase 10C, mitochondrial RNase P subunit): enables, IDA (has input HSD17B10) PMID:23042678; IEA

Complexes and other annotated entities (1):
- Mitochondrial tRNA:m(1)R9 methyltransferase complex: enables, IDA PMID:23042678

GO term: tRNA (adenine(9)-N1)-methyltransferase activity
Catalysis of the reaction: adenosine(9) in tRNA + S-adenosyl-L-methionine = H+ + N(1)-methyladenosine(9) in tRNA + S-adenosyl-L-homocysteine.
Identifier: GO:0160106
Synonyms: tRNA (adenine(9)-N(1))-methyltransferase activity; tRNA m(1)A(9)-methyltransferase; tRNA(m(1)G(9)/m(1)A(9))-methyltransferase
Parent terms: is a tRNA (adenine) methyltransferase activity
